Organism: Homo sapiens
Source: DSigDB
Evidence: kinase inhibitor profiling, GSK panel

Targets (1):
- PDGFRA (platelet derived growth factor receptor alpha): 12.58% of control activity at 1uM

Compound: GW659386A
